# response to amino acid starvation

Organism: Danio rerio
Source: Gene Ontology annotations
Aspect: biological process
Evidence codes: ISS sequence or structural similarity

Any process that results in a change in state or activity of a cell or an organism (in terms of movement, secretion, enzyme production, gene expression, etc.) as a result of deprivation of amino acids.

Genes annotated directly (1):
- pex2 (peroxisomal biogenesis factor 2): involved in, ISS

Further genes annotated to more specific terms (16):
atf4a, depdc5, impact, itfg2, kics2, mios, nprl3, rnf152, rragcb, rragd, samtor, seh1l, sesn3, sesn4, wdr24, wdr59

Identifier: GO:1990928
Parent terms: is a response to starvation
Child terms with annotated genes: cellular response to amino acid starvation (16)
